Gene set: PIP4K2C
Species: Homo sapiens
Database: Harmonizome dataset Pathway Commons Protein-Protein Interactions
Description: phosphatidylinositol-5-phosphate 4-kinase, type II, gamma.  (NCBI Entrez Gene Database, 79837)
Link: http://www.ncbi.nlm.nih.gov/gene/79837
Set type: interacting protein
Association: protein-protein associations from low-throughput or high-throughput protein-protein interaction data
Measurement: association by data aggregation

Genes (517):
AAK1, ABL1, ABL2, ACACA, ACIN1, ACOX3, ACSL4, ACSS2, ACTA2, ACTB, ACTG1, ACTN1, ACTN4, ACVR1, ACVR1B, ACVR2A, ACVR2B, ADAM28, ADCK1, ADK, AFF4, AGR2, AIMP1, ALDOA, ALPK3,
ALYREF, ANAPC5, ANAPC7, ANP32A, ANPEP, ANXA11, ANXA2, ANXA7, AP1B1, AP2A1, AP2B1, AP2M1, AP3B1, AP3D1, AP3M1, AP3S1, APP, ARAF, ARCN1, ARF1, ARFGEF2, ARHGAP1, ARHGDIB, ARK2N, ARRB1,
ASAH1, ATAD3A, ATAD3B, ATF2, ATM, ATP5F1A, ATP5F1B, ATP5F1C, ATP6V1B2, ATP6V1H, AURKA, AURKB, AUTS2, AZI2, BABAM2, BAG6, BCAS2, BCR, BMP2K, BMPR1A, BPNT1, BRAF, BRD2, BRD3, BTK,
BZW1, BZW2, C11orf58, C1orf35, C2CD5, CAD, CADM1, CAMK2B, CAMK2D, CAMK2G, CAMKK2, CAND1, CAPG, CAPZA1, CAPZA2, CAPZB, CASP3, CBS, CCDC22, CCDC59, CCNH, CCNL1, CCNL2, CD9, CDC5L,
CDK1, CDK11A, CDK11B, CDK12, CDK2, CDK5, CDK7, CDK9, CES2, CFL1, CLK1, CLNS1A, CLTA, CLTC, CLTCL1, COASY, COG1, COG4, COG6, COIL, COPA, COPB1, COPB2, COPG1, COPG2,
COPS2, COPS3, COPS4, COPS5, COPS6, COPS7A, COPS7B, COPS8, COPZ1, COQ8A, CSE1L, CSK, CSNK1A1, CSNK1D, CSNK1E, CSNK1G3, CSNK2A1, CSNK2A2, CSNK2B, CUL2, CUL3, CUL4A, CWC22, CWC27, CYFIP1,
DCAF1, DCAF7, DCK, DCTN2, DCTPP1, DDB1, DDR1, DEK, DHX15, DKC1, DNAAF5, DNM2, DOK1, DOK2, DPY30, DRG1, DSTN, DTYMK, DYNC1H1, DYNLL1, DYRK1A, ECPAS, EFCAB14, EFHD2, EHD1,
EIF2AK1, EIF2AK4, EIF2B2, EIF2B4, EIF3B, EIF3J, ELAVL1, ELMO1, ENO1, ENY2, EPB41L1, EPB41L2, EPB41L3, EPHA2, EPHA7, EPHB1, EPHB2, EPHB4, ESYT1, EXOC4, EZR, FANCD2, FANCI, FASN, FBRS,
FBRSL1, FBXO25, FER, FGFR1, FIG4, FLNA, FLNB, FLNC, FNTB, FRK, FRYL, FUBP1, FYN, G3BP1, G6PD, GAK, GAPDH, GAPVD1, GDI1, GFPT1, GID8, GLMN, GNE, GPA33, GPATCH2,
GPATCH8, GPC4, GPN1, GRAMD1A, GSK3A, GSK3B, GTPBP4, HADHA, HADHB, HAGHL, HCK, HIPK1, HIRIP3, HMGB1, HRNR, HSP90AB1, HSPA12A, HUWE1, ILF3, INPPL1, IPO4, IPO5, IQGAP1, IQGAP2, IQGAP3,
JAK1, JAK2, KANK1, KIF5B, KIT, KLC4, KMT2A, KNTC1, KPNB1, LAP3, LASP1, LDHA, LGALS4, LIMK1, LIMK2, LSM14A, LTN1, LYAR, LYN, MAP2K2, MAP3K11, MAP3K2, MAP3K3, MAP3K4, MAP4K2,
MAP4K5, MAP7, MAPK1, MAPK14, MAPK3, MAPK6, MAPK8, MAPK9, MARK2, MARK3, MARK4, MELK, MINPP1, MLLT1, MLLT3, MNAT1, MROH1, MSN, MTOR, MVB12A, MX1, MYH11, MYH14, MYH9, MYL12B,
MYL6, MYL6B, MYO1B, MYO1C, MYO1E, MYO1F, MYO6, NADSYN1, NAF1, NAP1L1, NCK2, NCKAP1, NEDD4, NEK11, NEK9, NKAP, NKAPD1, NLK, NOLC1, NPM1, NQO2, NRP1, NTPCR, NTRK1, NUMA1,
OLA1, OSBP, OXSR1, PAICS, PAK4, PCBP1, PCGF3, PCGF5, PCNA, PDCD6, PDE4A, PDHA1, PDIA3, PDPK1, PDXK, PFKFB2, PFKL, PFKM, PFKP, PHGDH, PIP4K2A, PIP4K2B, PKM, PKMYT1, PKN1,
PKN3, PLA2G12A, PLA2G4A, PLCD3, PLEK2, PLIN3, PLK4, PLRG1, PLS1, PNN, PPIA, PPIB, PPP2R1A, PRDX1, PRKAA1, PRKAB1, PRKAB2, PRKCA, PRKCB, PRKCD, PRKCQ, PRKD2, PRKDC, PRMT1, PRMT5,
PRP4K, PRPF19, PRPS2, PRRC2C, PTER, PTK2, PTK2B, PTK6, PTPN18, PYGB, RAB10, RAB11A, RAB11B, RAB5B, RAB5C, RAB7A, RAC1, RAC2, RACK1, RAN, RANBP9, RBFA, RCC2, RING1, RIPK2,
RNF111, RNF2, RNPS1, RPS15, RPS6KA1, RPS6KA2, RPS6KA3, RRP1B, RSU1, RYBP, SACK1A, SAP18, SAP30BP, SCML1, SCOC, SCP2, SDAD1, SDC2, SEC16A, SEC23A, SEPTIN2, SEPTIN7, SEPTIN9, SERBP1, SERPINB1,
SERPINB6, SET, SETD1A, SGTA, SHC1, SIK2, SIK3, SLK, SMG1, SNRPB, SNX2, SPEG, SPTAN1, SPTBN1, SQSTM1, SRC, SRP14, SRP68, SRP72, SRRM1, SRRM2, SSB, ST13P4, STARD10, STAT1,
STAT3, STK16, STRN3, SUPT16H, SYK, TAF2, TAGLN2, TALDO1, TANK, TAOK1, TAOK3, TBK1, TBKBP1, TCOF1, TEC, TESK2, TGFBR1, THRAP3, TKFC, TLN1, TMEM94, TMPO, TMX1, TNFRSF14, TNIK,
TNK1, TNK2, TNPO1, TP53I3, TPM3, TPT1, TRIM28, TTC39B, TTN, TUBA1B, TYK2, UBA1, UBC, UBE2O, UBQLN1, UBXN1, ULK3, UNC45A, VAC14, VANGL1, VPS35, VSNL1, WDR11, WDR26, WDR5,
WDR77, WEE1, XPO1, XPO5, XPO7, XPOT, YAF2, YES1, YWHAB, YWHAE, YWHAG, YWHAH, YWHAQ, ZC3H18, ZNF687, ZRANB2, ZW10
